Gene list: carbohydrate
Species: Homo sapiens
Database: Harmonizome dataset GeneRIF Biological Term Annotations
Description: Any member of the class of organooxygen compounds that is a polyhydroxy-aldehyde or -ketone or a lactol resulting from their intramolecular condensation (monosaccharides); substances derived from these by reduction of the carbonyl group (alditols), by oxidation of one or more hydroxy groups to afford the corresponding aldehydes, ketones, or carboxylic acids, or by replacement of one or more hydroxy group(s) by a hydrogen atom; and polymeric products arising by intermolecular acetal formation between two or more such molecules (disaccharides, polysaccharides and oligosaccharides). Carbohydrates contain only carbon, hydrogen and oxygen atoms; prior to any oxidation or reduction, most have the empirical formula Cm(H2O)n. Compounds obtained from carbohydrates by substitution, etc., are known as carbohydrate derivatives and may contain other elements. Cyclitols are generally not regarded as carbohydrates. (Chemical Entities of Biological Interest Ontology, CHEBI_16646)
Set type: biological term
Association: gene-biological term associations from literature-supported statements describing functions of genes
Measurement: association by literature curation

Genes (137):
MSTN, IGHD, ELANE, F10, EPO, TNR, F3, MAPT, IFNG, IGF1R, TXNIP, TCF7L2, LGALS3, B3GAT2, ADRB2, CETP, PRKAA1, REG3A, CLEC4M, CD86, PNPLA3, XBP1, LGALS9C, CGB3, SFTPA1,
COL4A1, RPS6KA1, TAS2R38, CDH2, FTO, APOH, LGALS1, AGT, GHRL, DCN, FSTL3, NPY, IGHA1, FOLH1, SFTPD, IL36RN, LPL, SLC25A13, MTHFR, ADAMTS13, LGALS9, MUC16, LIPC, GIPR, FBXO32,
F7, CEACAM5, LAMC1, LGALS8, ADRB3, PRKCSH, MUC5AC, HSPA5, NR1H4, SLC2A4, MUC1, AFP, APOA5, DMD, CHST14, RBP4, CEL, GYPA, EEF2, CD209, F5, CEACAM3, ABCA1, PLIN1, IL10,
SELPLG, MLXIPL, PYY, GCK, PLTP, KITLG, SIGLEC5, CGA, CD44, SREBF1, AHSG, EDN1, B3GNT2, NR3C1, AGRP, MEP1B, PDPN, SFTPA2, EPM2A, PPY, IL2RA, HSPA1A, SCARB1, TLR4, CXCL8,
IL6, AMY2A, SIRT1, APCS, B3GAT1, FUT6, REG4, IL5RA, MAPK14, IL2, LGALS4, GCG, MTOR, EGF, SERPINB3, CASP3, ADH1B, FASLG, SMURF1, F8, MUC4, IRS1, LY96, SLC16A4, CD207,
CD52, CLGN, LEP, CRY1, ADIPOQ, UMOD, HAMP, CD63, FUT2, GCNT2, CCL2, CLEC7A
